# NR1H3 (nuclear receptor subfamily 1 group H member 3)

Organism: Homo sapiens
Source: ChIP-Atlas target genes
Method: ChIP-seq peaks within 1 kb of the transcription start site, averaged over public experiments; at most 1,000 genes are listed

Genes ranked by mean peak score (1000):
GAPDHS, NPAS4, ABCG1, PPP6R1, TMCO6, BZW2, SLC45A4, LPCAT3, ARNT, TM4SF4, C10orf90, AOPEP, SREBF1, ABCA1, FGD3, C11orf65, RNF145, CC2D1B, INPP4B, COMT, REXO4, MC1R, ACSL1, TRIB1, ACACA,
CACNG1, TIMMDC1, LGALS4, ATP5MC3, PTK2, SLC51B, ANGPTL3, TTC39C, NFKBIA, RBBP8NL, TRNAU1AP, MBNL2, CD63, CPT2, BCAS1, RFFL, WDR74, WFDC2, FASN, ALDH3B2, SCARB1, CDCA7L, ZBTB20, SRI, GFOD1,
XKR7, AKAP9, ADAP1, SH3D19, KDM4A, ROCK2, PRDM1, UGT2B10, PRSS3, KIAA1217, SELENOP, MFF, PTGS1, TMEM156, SDHA, SP100, SBK3, USPL1, HMGB1, BCAR3, SCOC, ZNF17, RNF19A, TRIM31, ACSL3,
CCL15, SLC25A35, STAT6, PPP6R3, ADGRG7, PTPRH, WDFY2, TMEM9, ZNF225, TET3, MTRNR2L8, S100A2, RPL27, DDX5, DHRS3, PLA2G4B, ATP1B1, EFR3A, L1CAM, AFG1L, KLHDC7A, AKR1C4, CDC14B, LCN2, VSX1,
TBL1X, PI3, C1orf226, IGFL4, TMCC3, SPRED2, MEF2C, EEIG2, ARHGAP32, MAB21L4, ARL14EPL, SPTBN4, CCDC127, BLVRB, TMPRSS4, CYP4F3, UGT2B7, TOB2, VEGFA, STK40, POLDIP3, THPO, NGEF, ZSWIM9, LIG1,
RAPGEF5, HIF3A, CLSTN1, PPFIBP2, RNF223, PNPLA4, TJP2, MRPL45, MRPS31, YAP1, CDS1, SYT8, KRT8, THAP12, GVQW3, SLC9A8, HNMT, RCAN3, EIF2AK2, LAX1, ZC3H10, IQCK, DAGLB, C11orf86, LMO7,
ARHGAP23, NDUFAF1, MTRNR2L2, ECH1, FBXO46, FMN1, DYNLT4, EXT1, BTBD19, DAPP1, CMC2, LEKR1, HRCT1, HSD17B2, SSBP1, FAM13A, DEPP1, ANKRD22, MVP, SPG11, PITPNM1, DMXL2, RAB17, KIAA0319, PARP4,
MACROD1, IGSF9, WDR55, LRRC31, ANXA9, UBE2D1, GMDS, BCL3, RRAS, H4C8, HUS1, CYP3A5, CDK5RAP1, ADPRHL1, CUEDC1, SPINK1, DENND3, LBX2, CYBA, TRMT2A, RANBP1, COQ8B, CD55, PROSER3, HSPB6,
SLC25A24, EIF2B2, GUCA2A, STX16, USP3, SRCAP, LOC730183, ST3GAL4, SMAD7, SIRT4, TMEM169, RMND1, PECR, FAM107B, DCPH1, TRAPPC9, LGALS9C, ZNF572, PMPCB, SSBP2, AMOTL2, RBP4, TRIQK, LRATD2, CXCL9,
FRA10AC1, TTI2, CFAP20, XBP1, ME2, PACSIN2, H4C3, VAMP5, SYBU, HOXC5, UTP3, EIF3E, WASHC5, NSMCE2, NAALADL2, CDCA7, SF3A3, RHOH, TFPT, PRPF31, GCNT3, RBMS1, IL13RA1, GSN, ANGPTL1,
USP54, YIPF6, FASTKD1, SH2B1, SYT12, SLC1A5, UNC13D, SH3BGRL2, CXCL2, NR1D1, ADK, PLEKHA1, VWA7, ZNF165, TANK, RBBP5, SGK2, CXCL8, MUCL3, COG3, SLC25A45, CWC25, SLC24A1, INTS14, EMP1,
BCL9L, H4C15, H4C14, STX19, GALK2, COPS2, HADH, H4C4, INTS5, SHF, GCKR, INTS12, GSTCD, TAOK3, ZBTB40, ST7L, SELENOH, CAPZA1, COPS4, KDM1A, ISG20, HBP1, CLCF1, AP3S2, TRIM6-TRIM34,
TRIM6, RNF224, SAMD12, AXL, SRC, MTIF2, TAF2, C12orf57, NR1H2, PIK3C2B, PNPLA2, TUT1, SLC41A2, UPP1, ADGRF4, RBM47, ZCCHC4, PRR7, DHRS9, H4C12, LGALS9B, CAPN8, MED23, GABARAPL1, UGT2B15,
PPCDC, GNAL, KPNA7, CYB5R4, TRAPPC12, SPATA12, SKIL, EPS8L1, UTP23, SMARCD2, SIKE1, IL1RN, PROM2, ZBTB45, HSD17B14, H4C2, RPL37, LIMA1, MRPS23, ZNRF3, RNF39, DENND6A, SDCBP2, SAXO2, EFL1,
BATF, ALG10, TINAGL1, MTBP, MRPL13, RBM28, ARSB, KMT5C, NDUFS3, KBTBD4, DLAT, NUF2, TMEM65, SLC7A11, SLPI, BCAM, SIRT5, CFAP45, PRRG2, NOSIP, POLR1D, LNX2, RINT1, CDK12, HPS4,
YIF1B, SERPINA1, NR1H3, ACP2, CTNNA1, NME1-NME2, NME1, IKBKG, TBC1D22A, RGPD2, RGPD1, TMEM44, CLUL1, ARHGDIB, ERP27, SMIM20, RFC3, PPIP5K2, GIN1, MTA3, KCNG3, SACK1A, BAIAP2, POLD4, C15orf62,
AQR, GLRA1, TRIP4, FDXACB1, CFAP68, SF3B6, FAM228B, RPS7, ID1, NIBAN2, EIF3F, STEAP4, TAF6L, RIMOC1, ARRDC4, SEMA4B, PDCD6, SSTR5, GALE, TMEM140, ARL14, SCAF11, COMMD2, TMEM184A, YAE1,
CLDN2, PLGRKT, TATDN3, NSL1, BARX2, ANKRD40CL, IL38, CIC, ZC2HC1C, ACYP1, PSMC3IP, SLC26A4, MUC13, TMEM242, POLG, ATF3, ANKRD28, VIL1, GOLPH3L, TSKU, POLR2J3, SCEL, KLRC2, CYRIB, VTA1,
NMBR, EPS8, CDC42BPG, NR0B2, LRRC36, ARHGEF38, SLC44A2, RINL, FRMPD1, COL21A1, STARD13, PDSS2, BCAR1, HAS2, C19orf33, AGFG2, SLC35F2, FZD1, TMEM101, SULT2B1, FLOT1, POLR2M, DHX8, PRSS23, KLK6,
HNF1A, MRPL44, GPRC5A, MTF2, PALD1, SLC41A3, TNFRSF12A, GFM1, ALG10B, NPAS1, MRPS14, MTOR, LAMA3, NFE2L2, WDR11, RASA3, NOP2, ERLN, RNF43, CSRNP1, SECISBP2L, DMKN, NNMT, SLCO1B3, NCEH1,
HAL, KIF3B, ERCC1, TMTC2, HBS1L, EPS8L3, ATP8B1, LOC114841035, FKBP2, MRPL16, SCAND1, TRIB3, CCDC174, TBC1D9, ARHGEF16, SUPT5H, SMG8, ATAD2, SEC16B, DUSP6, NUP54, UGT2B11, DCT, MOB2, GOLT1A,
MTERF1, SACK1E, SEMA4G, KNL1, PRCP, DDIAS, SLC44A1, H4C5, GRHL2, DSTYK, PLEKHG6, TLE3, PSORS1C1, FAF1, AP4E1, IVNS1ABP, H4C11, ANKRD40, TMEM265, ATP5MC2, CCNQ, TJP3, AGMO, LOC388282, ZBTB38,
MACC1, FAM227B, EPCAM, DTWD1, KCNMA1, CCDC59, NADK, NAPA, SERPINB1, CCDC12, POGLUT3, PHKA1, NUP107, UQCC6, NR2C1, COX7A2, GBA1, PRSS22, EIF2D, TMPRSS13, SPATA1, GNG5, ANXA13, PLIN1, GJB2,
TES, C2CD5, CPVL, YJU2B, BFSP1, SPATA2, PLEKHM3, NXT2, GAS2, PRSS27, CSTF1, AURKA, MYADM, ABLIM1, MAP2K3, CRYBG2, IFRD1, PLEKHG4, TATDN1, NDUFB9, EXOSC4, FASTKD4, NOP16, HIGD2A, NOL11,
SPTSSB, JMY, P2RY2, CASP8, KANSL3, IQCF1, SRSF10, TMT1B, KLHL20, DMAP1, CCN5, IFT56, BMPR1A, PAFAH2, ZNF221, ARL14EP, RPS20, PRDX1, C11orf52, ZNF106, SCNM1, PEX12, LYSMD1, PKP4, PCOTH,
MIPEP, IFNGR1, DDX41, UQCC1, RAI14, SLC33A1, CDIPT, NANP, LAMC2, FAAP24, DNMBP, CEP89, DUSP3, NRL, DCAF11, AIFM2, TOMM40, ZNF233, ZNF460, SLC10A5, SIAH1, RELT, PIGO, NOSTRIN, C1orf210,
IRF2BPL, SPHK1, CHCHD1, SNRPE, MRPS33, KATNBL1, ZNFX1, HIBADH, PEX3, ADAT2, NMNAT1, LZIC, TRAF4, KRT80, HTR5A, ZNF284, NLRX1, MRPL21, IGHMBP2, EIF1AD, BANF1, UGGT2, SPINT2, SLITRK6, DNAJC25-GNG10,
DNAJC25, C17orf75, HEBP2, CHMP4B, AAR2, COQ2, UQCC4, CCDC107, ANKRD1, FRG1, ARSD, SYTL5, TNS1, MED25, SMG5, ZNF3, PARP2, SLC67A1, NEURL2, CTSA, FAM227A, CBY1, ABHD2, PRKCE, NEBL,
ZNF484, SAMD4B, EHD4, BOD1L1, UBE2F, CCNC, DNAAF11, NSUN5, ZC3HC1, YARS1, S100PBP, OR9A4, ZMPSTE24, RPS3A, ZDHHC5, TARS1, SGMS2, RAB22A, S100A16, STX18, TOR4A, CCNL1, TBC1D5, NDUFS4, MSANTD4,
MGST2, SELENBP1, PKIB, DNPEP, HGD, ZNF773, PLAUR, BNIP1, UACA, RRN3, HLA-G, ZNF609, RASSF10, TMC4, TFF1, CAST, RASSF7, LMNTD2, HDAC7, CAPN2, TNFRSF21, COMMD9, AHCYL2, ALKBH3, HSPBP1,
MEST, TP53I3, MGAM2, RHBDD3, EWSR1, RPS6KA4, UQCRQ, GDF9, DPP9, PCDH1, PPP2R5B, MITD1, TIMM10, TBC1D19, SPHK2, RPL18, PRR19, PAFAH1B3, ITFG2, IST1, API5, S100A10, POLR2J, CCR7, SHH,
ZNF180, NUP42, GTF2H2C, CYCS, ECT2, CLCN3, USP30, LRIG2, IRF9, GSDMD, SDHD, AP2B1, GARS1, MET, AHCYL1, FNDC3A, GTF2H2, GPATCH1, EXD1, CHP1, BMS1, TTYH3, YPEL5, DTNB, ANO3,
ARHGAP27, ANP32E, TCP1, ELF1, TRMT61B, GTF3C3, CLPTM1, CLNS1A, AIG1, RASSF6, SEPTIN9, PPP5D1P, CALM3, TUFT1, DDX18, PSMC4, CD68, ASNSD1, ASDURF, RPL38, FEM1B, MRPS11, MRPL46, BRCA1, ZNF425,
ZNF398, UGGT1, MBTPS2, ALKBH2, EIF3H, ZNG1E, IL1B, SNX17, OPA1, LAMTOR5, IBTK, EIF2B4, LSG1, RPS19, TGFBR2, TCIRG1, TXNDC12, KRTAP3-1, BTF3L4, EIF4E, BDP1, ARPP19, STOML2, PPARD, SUCLA2,
SH3TC2, H2BC4, H2AC6, CDAN1, AJUBA, NWD1, VIPR1, CEACAM1, PSMF1, IMPA1, HIKESHI, TNPO3, MIA2, NDUFC2-KCTD14, NDUFC2, LPIN3, KDSR, HRH1, VPS28, UCHL5, RO60, STAT3, RPL23, NT5C2, DPY19L4,
URB1, TSSC4, RNF139, JOSD2, KDM3A, LRRC66, FUT1, FAN1, TMEM222, ACY3, FOXN2, ZSCAN22, TOR1AIP1, POLR1H, ECI1, SEC22B, DENND5B, LYZ, SH3BP4, N4BP2L2, MRPL1, XDH, ILF2, HES1, RLIG1,
ZNF226, C6orf89, POLD3, NUTM1, NOP10, LGALSL, GTF2H2C_2, SRP68, SLC26A1, PLPP2, PCBP2, TPD52L1, TP53INP2, SLC9B1, FERMT1, PNKD, LMNA, EIF5A2, ZNF527, MAP3K11, WDR89, KBTBD7, ARHGAP42, WDR70, TEFM,
SPAAR, TMEM161B, NUDT15, ZBTB43, PAK1IP1, DCP1A, COX16, C6orf52, ANXA10, SFN, PSMA1, TPRG1L, MOGAT3, SLC3A2, CALML4, PRDM10, VPS25, TRAK1, TINAG, RPL5, LTBR, POLR3E, HEPH, TACO1, DENR,
UEVLD, TCF12, MARK2, HERPUD2, FAM133B, SRPRA, CCDC97, MCF2L, DNAJC24, DHX16, DCDC1, ZNF669, KRR1, CSTPP1, FAM110A, IMMT, RNF6, MDC1, VPS29, RAD9B, OPTN, CCDC3, PSMD9, KCTD5, HPD,
GALNT8, VILL, SLC2A4, STING1, TSFM, TAF1A, NDUFS7, DEPTOR, ACCS, PRKAG2, DEDD, SEMA3C, LGALS9, MRPS10, ZNF446, S100P, AGO2, TRIM56, SNRPB, PHB2, FANK1, STX3, SKIC2, NELFE, ZC3H6
